# HP_DECREASED_CIRCULATING_FOLATE_CONCENTRATION

Organism: Homo sapiens
Source: MSigDB 2026.2.Hs, Human Phenotype Ontology

Decreased circulating folate concentration. The concentration of folic acid in the blood circulation is below the lower limit of normal. [https://orcid.org/0000-0002-0736-9199]

Members (5):
SLC46A1, ZNF699, HLA-DQB1, HLA-DQA1, OTUD5

Exact source: HP:0100507
